Drosophila mojavensis: curated Gene Ontology annotations
Source: UniProt-GOA
Evidence codes: IC inferred by curator; IMP mutant phenotype; ISS sequence or structural similarity; ND no data; TAS traceable author statement

D-amino acid transport (biological process, GO:0042940)
- NAAT1 (Sodium-dependent nutrient amino acid transporter 1): involved in, ISS

DNA synthesis involved in double-strand break repair via homologous recombination (biological process, GO:0043150)
- okr (DNA repair and recombination protein RAD54-like): involved in, ISS

L-tryptophan catabolic process (biological process, GO:0006569)
- v (Tryptophan 2,3-dioxygenase): involved in, ISS

Mo-molybdopterin cofactor biosynthetic process (biological process, GO:0006777)
- Uba4 (Adenylyltransferase and sulfurtransferase MOCS3): involved in, ISS
- Mocs2B (Molybdopterin synthase catalytic subunit): involved in, ISS
- mal (Molybdenum cofactor sulfurase): involved in, ISS

anaphase-promoting complex-dependent catabolic process (biological process, GO:0031145)
- GI11085 (Ubiquitin-conjugating enzyme E2 S): involved in, ISS

biological_process (biological process, GO:0008150)
- GI11178 (NAD(P)H-hydrate epimerase): involved in, ND
- WDY (WD repeat-containing protein on Y chromosome): involved in, ND
- GI10299 (WD repeat-containing protein 55 homolog): involved in, ND
- GI18531 (Protein crossbronx-like): involved in, ND
- cbx (Protein crossbronx): involved in, ND
- clu (Protein clueless): involved in, ND
- GI14169 (FHIP family protein GI14169): involved in, ND

cGMP metabolic process (biological process, GO:0046068)
- Pde6 (cGMP-specific 3',5'-cyclic phosphodiesterase): involved in, ISS

calcium ion homeostasis (biological process, GO:0055074)
- Nmdar1 (Glutamate [NMDA] receptor subunit 1): involved in, ISS

cell adhesion (biological process, GO:0007155)
- otk (Tyrosine-protein kinase-like otk): involved in, ISS

chemical synaptic transmission (biological process, GO:0007268)
- Nmdar1: involved in, ISS

chromatin organization (biological process, GO:0006325)
- Sgf11 (SAGA-associated factor 11 homolog): involved in, ISS

chromatin remodeling (biological process, GO:0006338)
- Art4 (Histone-arginine methyltransferase CARMER): involved in, ISS
- okr: involved in, ISS

cuticle development (biological process, GO:0042335)
- Dmoj\GI20347 (Elongation of very long chain fatty acids protein): involved in, TAS PMID:37647401

cytoskeleton-dependent intracellular transport (biological process, GO:0030705)
- hook (Protein hook): involved in, ISS

determination of adult lifespan (biological process, GO:0008340)
- hook: involved in, ISS

dorsal/ventral pattern formation (biological process, GO:0009953)
- bai (Transmembrane emp24 domain-containing protein bai): involved in, ISS
- eca (Transmembrane emp24 domain-containing protein eca): involved in, ISS

double-strand break repair via homologous recombination (biological process, GO:0000724)
- okr: involved in, ISS

embryo development ending in birth or egg hatching (biological process, GO:0009792)
- kay (Transcription factor kayak): involved in, ISS

endocytosis (biological process, GO:0006897)
- hook: involved in, ISS

epigenetic regulation of gene expression (biological process, GO:0040029)
- caly (Ubiquitin carboxyl-terminal hydrolase calypso): involved in, ISS

exit from mitosis (biological process, GO:0010458)
- GI11085: involved in, ISS

fatty acid elongation (biological process, GO:0030497)
- Dmoj\GI20347: involved in, IMP PMID:37647401

flagellated sperm motility (biological process, GO:0030317)
- asun (Protein asunder): involved in, ISS

germ-line stem cell population maintenance (biological process, GO:0030718)
- mael (Protein maelstrom): involved in, ISS
- Usp36 (Ubiquitin carboxyl-terminal hydrolase 36): involved in, ISS

glucose homeostasis (biological process, GO:0042593)
- foxo (Forkhead box protein O): involved in, ISS

heterochromatin formation (biological process, GO:0031507)
- caly: involved in, ISS

imaginal disc-derived wing margin morphogenesis (biological process, GO:0008587)
- wls (Protein wntless): involved in, ISS

ionotropic glutamate receptor signaling pathway (biological process, GO:0035235)
- Nmdar1: involved in, ISS

iron-sulfur cluster assembly (biological process, GO:0016226)
- Nubp1 (Cytosolic Fe-S cluster assembly factor Nubp1 homolog): involved in, ISS
- GI11683 (Probable cytosolic Fe-S cluster assembly factor GI11683): involved in, ISS

lipid metabolic process (biological process, GO:0006629)
- sws (Neuropathy target esterase sws): involved in, ISS

long-term memory (biological process, GO:0007616)
- Nmdar1: involved in, ISS

mRNA export from nucleus (biological process, GO:0006406)
- e(y)2 (Enhancer of yellow 2 transcription factor): involved in, ISS

maintenance of mitotic sister chromatid cohesion (biological process, GO:0034088)
- Dmoj\GI18280 (Nipped-B protein): involved in, ISS
- GI22403 (MAU2 chromatid cohesion factor homolog): involved in, ISS

maturation of LSU-rRNA from tricistronic rRNA transcript (SSU-rRNA, 5.8S rRNA, LSU-rRNA) (biological process, GO:0000463)
- GI18209 (Pescadillo homolog): involved in, ISS
- GI17814 (Ribosome biogenesis protein WDR12 homolog): involved in, ISS

meiotic DNA repair synthesis (biological process, GO:0000711)
- okr: involved in, ISS

meiotic metaphase chromosome alignment (biological process, GO:0051311)
- Spc25 (Kinetochore protein Spc25): involved in, ISS

meiotic spindle organization (biological process, GO:0000212)
- Spc25: involved in, ISS

membrane organization (biological process, GO:0061024)
- sws: involved in, ISS

microtubule severing (biological process, GO:0051013)
- spas (Spastin): involved in, ISS

mitochondrial DNA replication (biological process, GO:0006264)
- Dmoj\GI24377 (DNA 5'-3' helicase): involved in, ISS

mitochondrial electron transport, succinate to ubiquinone (biological process, GO:0006121)
- GI20928 (Succinate dehydrogenase assembly factor 2-B, mitochondrial): involved in, ISS
- GI20197 (Succinate dehydrogenase assembly factor 2-A, mitochondrial): involved in, ISS

mitochondrial translational elongation (biological process, GO:0070125)
- mEFG1 (Elongation factor G, mitochondrial): involved in, ISS

mitotic metaphase chromosome alignment (biological process, GO:0007080)
- Spc25: involved in, ISS

negative regulation of DNA-templated transcription (biological process, GO:0045892)
- mael: involved in, ISS
- GI16410 (Bifunctional lysine-specific demethylase and histidyl-hydroxylase NO66): involved in, ISS

negative regulation of cell growth (biological process, GO:0030308)
- foxo: involved in, ISS

negative regulation of cell population proliferation (biological process, GO:0008285)
- foxo: acts upstream of, ISS

negative regulation of insulin receptor signaling pathway (biological process, GO:0046627)
- foxo: involved in, ISS

negative regulation of macroautophagy (biological process, GO:0016242)
- Usp36: involved in, ISS

negative regulation of mitotic recombination (biological process, GO:0045950)
- WRNexo (3'-5' exonuclease): involved in, ISS

negative regulation of synaptic assembly at neuromuscular junction (biological process, GO:0045886)
- Fsn (F-box/SPRY domain-containing protein 1): involved in, ISS
- dbo (Kelch-like protein diablo): involved in, ISS

neuromuscular synaptic transmission (biological process, GO:0007274)
- Fsn: involved in, ISS

neuron apoptotic process (biological process, GO:0051402)
- sws: involved in, ISS

neutral amino acid transport (biological process, GO:0015804)
- NAAT1: involved in, ISS

nuclear-transcribed mRNA catabolic process, nonsense-mediated decay (biological process, GO:0000184)
- GI17817 (Nonsense-mediated mRNA decay factor SMG8): involved in, ISS

olfactory learning (biological process, GO:0008355)
- Nmdar1: involved in, ISS

oogenesis (biological process, GO:0048477)
- wuho (tRNA (guanine-N(7)-)-methyltransferase non-catalytic subunit wuho): involved in, ISS

peptidyl-arginine methylation, to asymmetrical-dimethyl arginine (biological process, GO:0019919)
- Art4: involved in, ISS

periodic partitioning by pair rule gene (biological process, GO:0007366)
- lilli (AF4/FMR2 family member lilli): involved in, ISS

phosphatidylcholine metabolic process (biological process, GO:0046470)
- sws: involved in, ISS

photoreceptor cell differentiation (biological process, GO:0046530)
- flower (Calcium channel flower): involved in, ISS

piRNA processing (biological process, GO:0034587)
- mael: involved in, ISS

positive regulation of DNA-templated transcription (biological process, GO:0045893)
- Sgf11: involved in, ISS
- Eaf (Ell-associated factor Eaf): involved in, ISS

positive regulation of Wnt signaling pathway (biological process, GO:0030177)
- wls: involved in, ISS

positive regulation of hippo signaling (biological process, GO:0035332)
- Kibra (Protein kibra): involved in, ISS

positive regulation of microtubule polymerization (biological process, GO:0031116)
- Jupiter (Microtubule-associated protein Jupiter): involved in, ISS

positive regulation of protein secretion (biological process, GO:0050714)
- wls: involved in, ISS

positive regulation of transcription by RNA polymerase II (biological process, GO:0045944)
- e(y)2: involved in, ISS

primary miRNA processing (biological process, GO:0031053)
- Ars2 (Serrate RNA effector molecule homolog): involved in, ISS

protein N-linked glycosylation (biological process, GO:0006487)
- GI16965 (Dolichyl-diphosphooligosaccharide--protein glycosyltransferase subunit 4): involved in, ISS

protein adenylylation (biological process, GO:0018117)
- GI11595 (Protein adenylyltransferase Fic): involved in, ISS

protein autoprocessing (biological process, GO:0016540)
- hh (Protein hedgehog): involved in, ISS

protein deubiquitination (biological process, GO:0016579)
- Usp36: involved in, ISS

protein maturation (biological process, GO:0051604)
- Ciao1 (Probable cytosolic iron-sulfur protein assembly protein Ciao1): involved in, ISS

protein-FAD linkage (biological process, GO:0018293)
- GI20928: involved in, ISS
- GI20197: involved in, ISS

regulation of DNA-templated transcription (biological process, GO:0006355)
- Art4: involved in, ISS
- foxo: involved in, ISS
- lilli: involved in, ISS

regulation of cell population proliferation (biological process, GO:0042127)
- RpS21 (Small ribosomal subunit protein eS21): involved in, ISS

regulation of circadian sleep/wake cycle, sleep (biological process, GO:0045187)
- qvr (UPAR/Ly6 domain-containing protein qvr): involved in, ISS

regulation of cytoskeleton organization (biological process, GO:0051493)
- lilli: involved in, ISS

regulation of double-strand break repair via homologous recombination (biological process, GO:0010569)
- GI15901 (Regulator of telomere elongation helicase 1 homolog): involved in, ISS

regulation of fertilization (biological process, GO:0080154)
- asun: involved in, ISS

regulation of intracellular protein transport (biological process, GO:0033157)
- wls: involved in, ISS

regulation of lipid metabolic process (biological process, GO:0019216)
- foxo: involved in, ISS

regulation of lipid transport (biological process, GO:0032368)
- lilli: involved in, ISS

regulation of membrane potential (biological process, GO:0042391)
- Nmdar1: involved in, ISS

regulation of mitotic cell cycle (biological process, GO:0007346)
- asun: involved in, ISS

regulation of translational initiation (biological process, GO:0006446)
- eIF3d1 (Eukaryotic translation initiation factor 3 subunit D-1): involved in, ISS
- eIF3a (Eukaryotic translation initiation factor 3 subunit A): involved in, ISS
- eIF3b (Eukaryotic translation initiation factor 3 subunit B): involved in, ISS
- eIF3d2 (Eukaryotic translation initiation factor 3 subunit D-2): involved in, ISS

regulatory ncRNA-mediated gene silencing (biological process, GO:0031047)
- mael: involved in, ISS

regulatory ncRNA-mediated post-transcriptional gene silencing (biological process, GO:0035194)
- Ars2: involved in, ISS

response to gravity (biological process, GO:0009629)
- shep (Protein alan shepard): involved in, ISS

response to ionizing radiation (biological process, GO:0010212)
- okr: involved in, ISS

retinal ganglion cell axon guidance (biological process, GO:0031290)
- otk: involved in, ISS

ribosomal small subunit biogenesis (biological process, GO:0042274)
- Mat89Ba (Nucleolar protein 6): involved in, ISS

segment polarity determination (biological process, GO:0007367)
- hh: involved in, ISS
- wls: involved in, ISS

smoothened signaling pathway (biological process, GO:0007224)
- iHog (Interference hedgehog): involved in, ISS

sodium ion transport (biological process, GO:0006814)
- NAAT1: involved in, ISS

somatic stem cell population maintenance (biological process, GO:0035019)
- Usp36: involved in, ISS

sperm individualization (biological process, GO:0007291)
- soti (Male-specific protein scotti): involved in, ISS

spermatogenesis (biological process, GO:0007283)
- mael: involved in, ISS
- wuho: involved in, ISS

synaptic vesicle endocytosis (biological process, GO:0048488)
- flower: involved in, ISS

tRNA splicing, via endonucleolytic cleavage and ligation (biological process, GO:0006388)
- cbc (Protein CLP1 homolog): involved in, ISS

tRNA thio-modification (biological process, GO:0034227)
- GI19452 (Cytoplasmic tRNA 2-thiolation protein 1): involved in, ISS
- GI19780 (Cytoplasmic tRNA 2-thiolation protein 2): involved in, ISS

tRNA wobble uridine modification (biological process, GO:0002098)
- GI19452: involved in, ISS
- GI19780: involved in, ISS

trehalose transport (biological process, GO:0015771)
- Tret1 (Facilitated trehalose transporter Tret1): involved in, ISS

very long-chain fatty acid biosynthetic process (biological process, GO:0042761)
- Dmoj\GI20347: involved in, IMP PMID:37647401

2-oxoglutarate-dependent dioxygenase activity (molecular function, GO:0016706)
- GI16410: enables, ISS

3',5'-cyclic-GMP phosphodiesterase activity (molecular function, GO:0047555)
- Pde6: enables, ISS

3'-5' exonuclease activity (molecular function, GO:0008408)
- WRNexo: enables, ISS

5'-3' DNA helicase activity (molecular function, GO:0043139)
- Dmoj\GI24377: enables, ISS

AMPylase activity (molecular function, GO:0070733)
- GI11595: enables, ISS

ATP binding (molecular function, GO:0005524)
- GI15901: enables, ISS

ATP hydrolysis activity (molecular function, GO:0016887)
- okr: enables, ISS

D-amino acid transmembrane transporter activity (molecular function, GO:0042943)
- NAAT1: enables, ISS

DNA binding (molecular function, GO:0003677)
- kay: enables, ISS

DNA helicase activity (molecular function, GO:0003678)
- GI15901: enables, ISS

DNA-binding transcription factor activity (molecular function, GO:0003700)
- foxo: enables, ISS

GPI anchor binding (molecular function, GO:0034235)
- qvr: enables, ISS

GTPase activity (molecular function, GO:0003924)
- Ras85D (Ras-like protein 1): enables, ISS
- mEFG1: enables, ISS

L-tryptophan 2,3-dioxygenase activity (molecular function, GO:0004833)
- v: enables, ISS

Wnt-protein binding (molecular function, GO:0017147)
- wls: enables, ISS

amino acid:sodium symporter activity (molecular function, GO:0005283)
- NAAT1: enables, ISS

carboxylic ester hydrolase activity (molecular function, GO:0052689)
- sws: enables, ISS

cell adhesion molecule binding (molecular function, GO:0050839)
- otk: enables, ISS

cholesterol-protein transferase activity (molecular function, GO:0140853)
- hh: enables, ISS

chromatin binding (molecular function, GO:0003682)
- caly: enables, ISS

chromatin insulator sequence binding (molecular function, GO:0043035)
- e(y)2: enables, ISS

cysteine-type deubiquitinase activity (molecular function, GO:0004843)
- Usp36: enables, ISS
- caly: enables, ISS

endopeptidase activity (molecular function, GO:0004175)
- hh: enables, ISS

fatty acid elongase activity (molecular function, GO:0009922)
- Dmoj\GI20347: enables, IMP (part of very long-chain fatty acid biosynthetic process; part of fatty acid elongation) PMID:37647401

glutamate-gated receptor activity (molecular function, GO:0004970)
- Nmdar1: enables, ISS

heme binding (molecular function, GO:0020037)
- v: enables, ISS

heparin binding (molecular function, GO:0008201)
- iHog: enables, ISS

histone H3K36 demethylase activity (molecular function, GO:0051864)
- GI16410: enables, ISS

histone H3K4me/H3K4me2/H3K4me3 demethylase activity (molecular function, GO:0034647)
- GI16410: enables, ISS

histone H3R17 methyltransferase activity (molecular function, GO:0035642)
- Art4: enables, ISS

histone H3R2 methyltransferase activity (molecular function, GO:0070611)
- Art4: enables, ISS

histone H3R26 methyltransferase activity (molecular function, GO:0140903)
- Art4: enables, ISS

iron ion binding (molecular function, GO:0005506)
- GI16410: enables, ISS

iron-sulfur cluster binding (molecular function, GO:0051536)
- Nubp1: enables, ISS

methylthioribulose 1-phosphate dehydratase activity (molecular function, GO:0046570)
- GI14333 (Probable methylthioribulose-1-phosphate dehydratase): enables, ISS

microtubule binding (molecular function, GO:0008017)
- hook: enables, ISS
- spas: enables, ISS
- Jupiter: enables, ISS

microtubule severing ATPase activity (molecular function, GO:0008568)
- spas: enables, ISS

molecular_function (molecular function, GO:0003674)
- GI11178: enables, ND
- cue (Protein cueball): enables, ND
- WDY: enables, ND
- GI10299: enables, ND
- GI18531: enables, ND
- cbx: enables, ND
- clu: enables, ND
- GI14169: enables, ND

molybdenum cofactor sulfurtransferase activity (molecular function, GO:0008265)
- mal: enables, ISS

molybdopterin synthase activity (molecular function, GO:0030366)
- Mocs2B: contributes to, ISS

molybdopterin-synthase sulfurtransferase activity (molecular function, GO:0061604)
- Uba4: enables, ISS

neutral L-amino acid transmembrane transporter activity (molecular function, GO:0015175)
- NAAT1: enables, ISS

phosphatidylcholine lysophospholipase A1 activity (molecular function, GO:0004622)
- sws: enables, ISS

protein homodimerization activity (molecular function, GO:0042803)
- iHog: enables, ISS

protein kinase activity (molecular function, GO:0004672)
- otk: enables, ISS

protein serine/threonine phosphatase activity (molecular function, GO:0004722)
- fig (Protein phosphatase PTC7 homolog fig): enables, ISS

protein-arginine omega-N asymmetric methyltransferase activity (molecular function, GO:0035242)
- Art4: enables, ISS

protein-arginine omega-N monomethyltransferase activity (molecular function, GO:0035241)
- Art4: enables, ISS

protein-arginine omega-N symmetric methyltransferase activity (molecular function, GO:0035243)
- Art7 (Protein arginine N-methyltransferase 7): enables, ISS

ribosome binding (molecular function, GO:0043022)
- RpS21: enables, ISS

signaling receptor activity (molecular function, GO:0038023)
- otk: enables, ISS

single-stranded DNA binding (molecular function, GO:0003697)
- Dmoj\GI24377: enables, ISS

structural constituent of cytoskeleton (molecular function, GO:0005200)
- Jupiter: enables, ISS

tRNA binding (molecular function, GO:0000049)
- GI19452: enables, ISS

transcription cis-regulatory region binding (molecular function, GO:0000976)
- mael: enables, ISS

transcription coregulator activity (molecular function, GO:0003712)
- lilli: enables, ISS

translation elongation factor activity (molecular function, GO:0003746)
- mEFG1: enables, ISS

translation initiation factor activity (molecular function, GO:0003743)
- eIF3d1: enables, ISS
- eIF3a: enables, ISS
- eIF3b: enables, ISS
- eIF3d2: enables, ISS

trehalose transmembrane transporter activity (molecular function, GO:0015574)
- Tret1: enables, ISS

zinc ion binding (molecular function, GO:0008270)
- GI14333: enables, ISS

Golgi membrane (cellular component, GO:0000139)
- wls: located in, ISS

NMDA selective glutamate receptor complex (cellular component, GO:0017146)
- Nmdar1: part of, ISS

Ndc80 complex (cellular component, GO:0031262)
- Spc25: part of, ISS

P granule (cellular component, GO:0043186)
- mael: located in, ISS

PR-DUB complex (cellular component, GO:0035517)
- caly: part of, ISS

PeBoW complex (cellular component, GO:0070545)
- GI17814: part of, ISS

SAGA complex (cellular component, GO:0000124)
- e(y)2: part of, ISS
- Sgf11: part of, ISS

SMC loading complex (cellular component, GO:0032116)
- Dmoj\GI18280: part of, ISS
- GI22403: part of, ISS

cellular_component (cellular component, GO:0005575)
- GI11178: is active in, ND
- cue: is active in, ND
- WDY: is active in, ND
- GI10299: is active in, ND
- GI18531: is active in, ND
- cbx: is active in, ND
- clu: is active in, ND
- GI14169: is active in, ND

centrosome (cellular component, GO:0005813)
- spas: located in, ISS

chromatin (cellular component, GO:0000785)
- GI22403: located in, ISS
- caly: located in, ISS

chromosome (cellular component, GO:0005694)
- Mat89Ba: located in, ISS

condensed nuclear chromosome (cellular component, GO:0000794)
- Mat89Ba: located in, ISS

cytoplasm (cellular component, GO:0005737)
- king-tubby (Protein king tubby): located in, ISS
- mael: located in, ISS
- IntS3 (Integrator complex subunit 3 homolog): located in, ISS
- asun: located in, ISS
- RpS21: located in, ISS
- hh: located in, ISS
- PrBP (Probable cGMP 3',5'-cyclic phosphodiesterase subunit delta): located in, ISS
- Art4: located in, ISS
- wuho: located in, ISS
- foxo: located in, ISS
- Jupiter: located in, ISS
- GI24133 (Diacylglycerol kinase eta): located in, ISS

cytosol (cellular component, GO:0005829)
- Uba4: located in, ISS
- Mocs2B: located in, ISS
- GI19452: located in, ISS
- Nubp1: located in, ISS
- Jupiter: located in, ISS
- GI19780: located in, ISS

endoplasmic reticulum membrane (cellular component, GO:0005789)
- wls: located in, ISS
- sws: located in, ISS; is active in, ISS
- Ddrgk1 (DDRGK domain-containing protein 1): located in, ISS

endosome (cellular component, GO:0005768)
- flower: located in, ISS
- hook: located in, ISS

endosome membrane (cellular component, GO:0010008)
- wls: located in, ISS

eukaryotic translation initiation factor 3 complex (cellular component, GO:0005852)
- eIF3d1: part of, ISS
- eIF3a: part of, ISS
- eIF3b: part of, ISS
- eIF3d2: part of, ISS

extracellular region (cellular component, GO:0005576)
- Manf (Mesencephalic astrocyte-derived neurotrophic factor homolog): located in, ISS

female germ cell nucleus (cellular component, GO:0001674)
- wuho: located in, ISS

male germ cell nucleus (cellular component, GO:0001673)
- wuho: located in, ISS

membrane (cellular component, GO:0016020)
- Pde6: located in, ISS
- iHog: located in, ISS
- Ras85D: located in, ISS
- GI11595: located in, ISS

membrane raft (cellular component, GO:0045121)
- qvr: located in, ISS

microtubule associated complex (cellular component, GO:0005875)
- Jupiter: part of, ISS

mitochondrial intermembrane space (cellular component, GO:0005758)
- HtrA2 (Serine protease HTRA2, mitochondrial): located in, ISS

mitochondrial membrane (cellular component, GO:0031966)
- HtrA2: located in, ISS

mitochondrial nucleoid (cellular component, GO:0042645)
- Dmoj\GI24377: located in, ISS

mitochondrial outer membrane (cellular component, GO:0005741)
- Pgam5 (Serine/threonine-protein phosphatase Pgam5, mitochondrial): located in, ISS

mitochondrion (cellular component, GO:0005739)
- GI20928: located in, ISS
- GI20197: located in, ISS

molybdopterin synthase complex (cellular component, GO:1990140)
- Mocs2B: part of, ISS

neuromuscular junction (cellular component, GO:0031594)
- Fsn: located in, ISS
- wls: located in, ISS

nuclear pore (cellular component, GO:0005643)
- e(y)2: part of, ISS

nucleolus (cellular component, GO:0005730)
- GI18209: located in, ISS
- Usp36: located in, ISS

nucleoplasm (cellular component, GO:0005654)
- Ars2: located in, ISS
- GI18209: located in, ISS
- GI22403: located in, ISS
- Eaf: located in, ISS

nucleus (cellular component, GO:0005634)
- king-tubby: located in, ISS
- mael: located in, ISS
- ohgt (Protein cereblon): located in, ISS
- GI15901: located in, ISS
- IntS3: located in, ISS
- asun: located in, ISS
- hh: located in, ISS
- Spc25: located in, ISS
- PrBP: located in, ISS
- Art4: located in, ISS
- WRNexo: located in, ISS
- okr: located in, ISS
- wuho: located in, ISS
- foxo: located in, ISS
- lilli: located in, ISS
- kay: located in, ISS
- GI22403: located in, ISS
- Jupiter: located in, ISS
- GI16410: located in, ISS
- caly: located in, ISS
- Eaf: located in, ISS

oligosaccharyltransferase complex (cellular component, GO:0008250)
- GI16965: part of, ISS

perinuclear region of cytoplasm (cellular component, GO:0048471)
- mael: located in, ISS

plasma membrane (cellular component, GO:0005886)
- Pde6: located in, ISS
- hh: located in, ISS
- Snmp1 (Sensory neuron membrane protein 1): located in, ISS
- wls: located in, ISS
- Nmdar1: located in, ISS
- qvr: located in, ISS
- Tret1: located in, ISS
- Ras85D: located in, ISS
- NAAT1: located in, IC PMID:18718864
- otk: located in, ISS

postsynaptic density (cellular component, GO:0014069)
- Nmdar1: located in, ISS

postsynaptic membrane (cellular component, GO:0045211)
- wls: located in, ISS
- Nmdar1: located in, ISS

presynaptic membrane (cellular component, GO:0042734)
- flower: located in, ISS
- wls: located in, ISS

ribosome (cellular component, GO:0005840)
- RpS21: located in, ISS

rough endoplasmic reticulum (cellular component, GO:0005791)
- RpS21: located in, ISS

small-subunit processome (cellular component, GO:0032040)
- Mat89Ba: part of, ISS

synapse (cellular component, GO:0045202)
- Fsn: located in, ISS
- hook: located in, ISS

synaptic vesicle membrane (cellular component, GO:0030672)
- flower: located in, ISS
- wls: located in, ISS

tRNA-intron endonuclease complex (cellular component, GO:0000214)
- cbc: part of, ISS
